# Esophagus - Muscularis Female 70-79

Organism: Homo sapiens
Source: Enrichr library GTEx Tissues V8 2023
Set type: genes expressed above or below average in a tissue or tissue sample
Resource: https://gtexportal.org/home/

Up-regulated or higher (100):
- TTC23 (tetratricopeptide repeat domain 23)
- TEAD3 (TEA domain transcription factor 3)
- SLC9A9 (solute carrier family 9 member A9)
- ATL2 (atlastin GTPase 2)
- ERVFRD-1 (endogenous retrovirus group FRD member 1, envelope)
- KIAA0753 (KIAA0753)
- RBPMS (RNA binding protein, mRNA processing factor)
- ZNF511 (zinc finger protein 511)
- PRKG2 (protein kinase cGMP-dependent 2)
- CHRM3 (cholinergic receptor muscarinic 3)
- S1PR3 (sphingosine-1-phosphate receptor 3)
- DES (desmin)
- SYNM (synemin)
- COL4A5 (collagen type IV alpha 5 chain)
- WLS (Wnt ligand secretion mediator)
- MAS1L (MAS1 proto-oncogene like, G protein-coupled receptor)
- RPP21 (ribonuclease P subunit p21)
- FOXF2 (forkhead box F2)
- HOXB2 (homeobox B2)
- ARSB (arylsulfatase B)
- USP12 (ubiquitin specific peptidase 12)
- LHCGR (luteinizing hormone/choriogonadotropin receptor)
- JPH2 (junctophilin 2)
- LSM11 (LSM11, U7 small nuclear RNA associated)
- KLHL42 (kelch like family member 42)
- HOXB4 (homeobox B4)
- ADAM33 (ADAM metallopeptidase domain 33)
- ADAMTS19 (ADAM metallopeptidase with thrombospondin type 1 motif 19)
- TPBG (trophoblast glycoprotein)
- NTN1 (netrin 1)
- HMG20B (high mobility group 20B)
- HLF (HLF transcription factor, PAR bZIP family member)
- RARB (retinoic acid receptor beta)
- HPSE2 (heparanase 2 (inactive))
- FBXO30 (F-box protein 30)
- TMEM108 (transmembrane protein 108)
- SEMA3A (semaphorin 3A)
- FAM20C (FAM20C golgi associated secretory pathway kinase)
- CST5 (cystatin D)
- RGMB (repulsive guidance molecule BMP co-receptor b)
- CNGA3 (cyclic nucleotide gated channel subunit alpha 3)
- CYSLTR1 (cysteinyl leukotriene receptor 1)
- CACNB2 (calcium voltage-gated channel auxiliary subunit beta 2)
- MYH11 (myosin heavy chain 11)
- MS4A2 (membrane spanning 4-domains A2)
- ANKS1A (ankyrin repeat and sterile alpha motif domain containing 1A)
- MYLK (myosin light chain kinase)
- TPSD1 (tryptase delta 1)
- NFIA (nuclear factor I A)
- BRS3 (bombesin receptor subtype 3)
- KCNQ4 (potassium voltage-gated channel subfamily Q member 4)
- SCMH1 (Scm polycomb group protein homolog 1)
- NKX6-1 (NK6 homeobox 1)
- TRIM47 (tripartite motif containing 47)
- BOC (BOC cell adhesion associated, oncogene regulated)
- CCDC69 (coiled-coil domain containing 69)
- SLC27A6 (solute carrier family 27 member 6)
- DPYSL3 (dihydropyrimidinase like 3)
- WNT9A (Wnt family member 9A)
- DENND2A (DENN domain containing 2A)
- HS1BP3 (HCLS1 binding protein 3)
- HOXB3 (homeobox B3)
- ABL1 (ABL proto-oncogene 1, non-receptor tyrosine kinase)
- SCUBE1 (signal peptide, CUB domain and EGF like domain containing 1)
- RSPO3 (R-spondin 3)
- BCHE (butyrylcholinesterase)
- OR4C45 (olfactory receptor family 4 subfamily C member 45 (gene/pseudogene))
- ACTG2 (actin gamma 2, smooth muscle)
- RPS6KA5 (ribosomal protein S6 kinase A5)
- SYDE2 (synapse defective Rho GTPase homolog 2)
- GIPC3 (GIPC PDZ domain containing family member 3)
- CMA1 (chymase 1)
- FNBP1 (formin binding protein 1)
- COL4A6 (collagen type IV alpha 6 chain)
- MYL9 (myosin light chain 9)
- SCARA5 (scavenger receptor class A member 5)
- RGMA (repulsive guidance molecule BMP co-receptor a)
- KCNMB1 (potassium calcium-activated channel subfamily M regulatory beta subunit 1)
- PLEKHO1 (pleckstrin homology domain containing O1)
- SMTN (smoothelin)
- SLC2A9 (solute carrier family 2 member 9)
- TNFSF12 (TNF superfamily member 12)
- KLHL23 (kelch like family member 23)
- STON1-GTF2A1L (STON1-GTF2A1L readthrough)
- LGI2 (leucine rich repeat LGI family member 2)
- EPHA7 (EPH receptor A7)
- FOXP1 (forkhead box P1)
- DHX35 (DEAH-box helicase 35)
- PYGB (glycogen phosphorylase B)
- GPR161 (G protein-coupled receptor 161)
- CACNA1H (calcium voltage-gated channel subunit alpha1 H)
- F2RL2 (coagulation factor II thrombin receptor like 2)
- HOXA4 (homeobox A4)
- TSPAN18 (tetraspanin 18)
- QRFP (pyroglutamylated RFamide peptide)
- EML1 (EMAP like 1)
- AQP1 (aquaporin 1 (Colton blood group))
- WWTR1 (WW domain containing transcription regulator 1)
- PPP1R12C (protein phosphatase 1 regulatory subunit 12C)
- RGS2 (regulator of G protein signaling 2)
